# TMC

Organism: Homo sapiens
Source: Harmonizome dataset InterPro Predicted Protein Domain Annotations
Set type: protein domain
Association: protein-protein domain associations by sequence similarity to domain signatures
Measurement: association by computational motif search

Genes (8):
- TMC1 (transmembrane channel like 1)
- TMC2 (transmembrane channel like 2)
- TMC3 (transmembrane channel like 3)
- TMC4 (transmembrane channel like 4)
- TMC5 (transmembrane channel like 5)
- TMC6 (transmembrane channel like 6)
- TMC7 (transmembrane channel like 7)
- TMC8 (transmembrane channel like 8)

Link: https://www.ebi.ac.uk/interpro/entry/IPR012496
